hsa-miR-4695-5p
Homo sapiens, Harmonizome dataset TargetScan Predicted Nonconserved microRNA Targets

Link: http://www.targetscan.org/cgi-bin/targetscan/vert_70/targetscan.cgi?mirg=hsa-miR-4695-5p
Set type: microRNA
Association: target gene-microRNA associations predicted using nonconserved miRNA seed sequences
Measurement: association by computational motif search

Genes (654):
TMEM41A PPP6R1 CDK3 RPS6KA5 RIOK3 RGSL1 SYPL2 PAQR4 PHGR1 CNST MANSC1 PFKFB3 PARP3 MTRNR2L3 SFR1 TRAK1 MUC2 TAF11 TMED7-TICAM2 TMEM132C CDH15 TMED1 THAP11 POLR3D FOCAD
GLP1R GFPT2 SNX22 IFT38 TICAM2 PIGC CHMP4C SIRT5 ZBTB3 CHN2 GEMIN7 PSMB2 ITPKC P2RY4 MOSPD3 NF2 HAUS4 ISOC1 TC2N PCDHGA5 RBM47 GPR83 BEST3 PCDHGC3 PCDHGA8
PCDHGA4 PCDHGA7 ARHGEF2 FUT8 PCDHGA2 SPN PCDHGA3 PCDHGA1 ZFP91 PCDHGA6 PCARE FXN NR1H3 BAZ1B XPC ZNF672 CABP5 VAX1 PCDHGB4 PCDHGB5 PCDHGB1 PCDHGB6 RETSAT EPCIP PCDHGA12
PCDHGA10 PCDHGA11 PCDHGB2 PCDHGC4 SLC45A3 CYB5R1 MEIOB PCDHGB7 PCDHGB3 SIGLEC15 PLEKHM1 PLEKHM3 XRCC2 BCAN HPS1 VPS18 OXCT2 FCRL3 STX11 TAF12 PLA2G2F PEAR1 HAUS6 CAD TACC1
LINC02693 PCDHGA9 TUBB6 ZSCAN22 TMEM214 ZNF446 PCDHGC5 ABCB9 NRG2 CAPN1 OXTR PIAS3 PRLHR MYOG UTP20 AKAP12 SALL1 PRKAB2 HEY1 B3GALT5 BTAF1 GLRA2 DMWD CA13 CYB5R5
RPS6KA2 ELP1 FATE1 LRRC49 TNFAIP2 MON1B APBB2 FZD2 GGA1 AGAP3 UCMA TBX19 LAMTOR2 ZWINT HMX1 MTDH SOD3 FRAS1 CCRL2 STAC F11R PIK3R5 TNFRSF10D FADS2 ARLN
PHTF2 BNIP3L LHPP PUS7 ZNF90 ZNF177 HPGD RAB11FIP3 KRABD3 PPP2R5C CDCA7L CCT4 TTC22 PPP2R1B GRIK3 LRATD2 SLC2A13 H2AX SIX3 TSTD2 ZNF528 DDTL ZNF559-ZNF177 FANCB VIPAS39
TLDC2 GLI4 SLC2A10 PFDN1 PLB1 TEX261 NHEJ1 MPP2 TM4SF20 C7 SP1 NXPH3 HID1 ANKS4B CASP8AP2 OLFML1 ZMYM6 GLS ZNRF1 TRIM55 CTDP1 BTN3A2 SLC1A2 TAB1 NRSN2
VTA1 ANKRD18A KLRD1 LINC02909 RPP30 PYGM MSANTD1 WASF2 ENOPH1 EIF1AD DDX21 CANT1 LEP ZNF792 UBE2F CRIPT ARHGEF4 IFT52 ACP7 RCOR3 CHD9 DDX55 GLUD1 GIPC3 ZNF626
TBC1D10A AMOTL1 COG5 PTGIR NHLRC4 STIL DEPTOR LINC02902 HIF3A TM2D1 CALHM3 OSM LTN1 SNRPD1 EEF1A1 RGS19 F8 RRP9 ZC3H12B PRDM9 SCARF2 KIF3C ACACB POLR2G CS
E2F2 RBM34 CDH8 IPO5 ZDHHC18 SPEF1 ASPH TECPR2 ZNF670 LMX1B CNTNAP5 DBNDD2 TCTA HIBADH FBXW11 SYNPO NFATC4 JAK3 ROBO1 SPRYD4 PRAMEF8 PURA SNRNP48 NUMA1 BCAT1
TBC1D5 MESP2 PRMT3 SPAG16 FEM1A APOOL DCSTAMP GAGE1 MYCBP EPM2AIP1 BCL2L15 USP31 ZIC5 SLC66A3 LOC253044 NSD1 DCT TTYH2 PSMD9 USP22 WDR17 ARHGEF35 CRIPTO CELSR3 SMCHD1
RD3 ZNF417 GPR146 ATG13 SLC44A1 ANTXR1 GPAA1 NMNAT1 ANXA2 CFAP97 SMURF2 NECAP1 LRRC57 SIRPB1 MRPL33 ZNF277 MACF1 RAC1 FOXRED2 CLDN6 NDUFA7 ZNF785 NOTO PUDP KCNAB2
IL18BP CD300LD-AS1 ULK2 PLXNC1 PAGR1 PTPRF ARID1B PABPC5 NEK2 CCSAP RACGAP1 KCNF1 KIAA1755 OTUD5 TET2 CDON CDK5R2 SCAP NNT WNT1 ZNF737 CENPN KDM1A KIAA0040 NOTCH3
DPY19L4 ADGRF3 MAB21L4 MS4A14 CA3 UBE2H TPD52L1 BACH1 CARNMT1 MAPK8IP3 POU2F1 IGF1R PTPN3 LACC1 TRIM21 NYNRIN MOB3A LINC02914 MAP7 IPO13 GLUD2 KLF15 ENKUR RABIF KCND2
RTL8B NENF CDKN1A GPX6 RALGAPB MED20 SLC6A5 ERI1 PAK4 SPOCK1 RNMT ACSL4 AVEN PGLYRP4 FBXO22 NCAN MELTF CD209 INKA2 ADH1C E2F6 LBH KATNAL1 PIKFYVE RBM23
CHCHD2 FBLIM1 NGFR SLC35E2B NXF1 DDX52 SLC35E2A PRORP CPLANE1 PDP2 ZNF619 PDCD1LG2 ANK3 ADH6 TTC5 DSEL TGFBR2 LZTR1 PALM POSTN NOX4 HMBS SFRP4 GNG4 SLC6A14
AK9 RARB LRRC37A2 PSD2 GK RPS20 CXXC1 CHRNB4 PCED1B CIDEB ZKSCAN1 MICAL2 GPR15LG PRPF38A NTRK3 GDF5 ZNF780A PLEKHG5 CCDC88B ADCYAP1R1 KCTD2 ZNF365 PPP6R2 GMDS LRRC37A
GPI ADH1A WNT10A GPATCH3 ZNF100 BAAT SYNPO2L MYD88 NKAIN2 GCNT4 FTCD ZNF324B FRMD1 PHKG2 LRRC59 WNT9B C1orf198 FKBP5 ARHGEF37 ADAMTSL4 EEPD1 SHC1 GATA2 TCL1B MB
MRPS11 CRYBB2 ZNF726 VAT1 CSTA ALPI PALM2AKAP2 IL1R1 PRRG1 NIPA2 ADH1B TINF2 C15orf40 ANKS6 RFWD3 EOLA2 CRK TMC8 WIPI1 ATG4C INTS6L REM2 CRCP PDCL RGS6
COQ9 DOK6 ZNF697 SLIT1 MAGEA6 MAGEA3 CCDC60 ZNF225 AWAT2 SP140 CD59 MAX MPDU1 SMARCD2 ZFP1 ZNF74 SCRN1 TEDDM1 GPA33 BTG2 MAT2B ZNF578 PSMA5 WDR5 NEDD8
MFHAS1 S100A16 PRR9 HLA-DOA ADGRG4 SNX21 SPAG11B SLC22A5 BCKDK KIRREL1 GATD3 ZER1 ZBTB7C ZNF530 PDE7A BLOC1S2 HADHA TRPM8 NLRP12 MARS2 PLEKHO2 CACNG6 PADI2 DENND1C ALDH4A1
FAXDC2 SPAG11A CCL13 MAMSTR CCDC71 SMR3B SLC11A1 SYNGR2 EIF4EBP3 SORCS3 STRA6 LRRC37A3 ITGB3 SCP2 ARPC5 ZNF195 SLC18B1 SH2D1A GRIPAP1 RAD18 CRKL CAP1 SLC8A3 ZCCHC4 STRIP1
ARMCX6 ZDHHC11 SLC39A14 CD63 CD300C HARS2 HEPN1 EOLA1 TMEM245 DCTPP1 KRT74 ICAM1 HAPLN4 SPRY4 CFAP90 MYNN C9orf152 SCML4 FBLN1 FAH MTMR2 FNDC10 POLDIP3 VPS52 ZHX3
ARSI CNOT1 PLA2G4D CLPS CFAP410 TOE1 TMEM92 CSTPP1 NECTIN4 AOPEP ANKHD1-EIF4EBP3 HOXA11 HMGA1 ARSD OC90 WNT4 MED18 TRIM40 OTUD1 UNKL PDK3 NEUROG3 SP7 MPC2 ERCC6
TRIM35 PHYHD1 PCYT1B LENEP FOXO1 ICA1 SIRPG ZDHHC22 TEX2 SKAP2 LUC7L DTX1 DGCR8 MAPKAPK2 PPP1R15B RPL36A APOBEC3D CPSF4 LHX5 PCBD2 UBA52 CTSW VIPR1 MPST HS3ST3B1
SRSF4 ZNF69 NOS1 ST6GAL1
